# GTF3A (general transcription factor IIIA)

Organism: Homo sapiens
Source: ChEA3 tissue library, skin
Content: genes co-expressed with the factor in samples of this tissue

Co-expressed genes (300):
PRELID1 NDUFAF8 JTB RPS21 NICOL1 MZT2B NUBP2 RPS12 RAB5IF PEX10 RPS10 MRPS34 TMEM160 PPP1R14B HRAS MRGBP DCXR TUSC2 SUMO3 ADISSP ATP5F1E TBCA TSR3 GFER TSPAN17
YDJC CCNQ ENKD1 ARL6IP4 NAA10 RPS19BP1 SLC2A4RG B4GALT2 RPS17 RPLP0 NENF EDF1 MTFP1 MRPL12 POLD2 DDT RPS28P7 GPX1 PHF5A CHLSN CTU2 PRR7 EIF3G ZNHIT2 MANBAL
MRPL38 FBL RPL27A URM1 CYC1 C1QBP METRN TMUB1 RPS28 RPL35 EMC6 POLE3 RPS2P5 MRPS26 STK16 RPL13A LSM4 MAZ CTDNEP1 BCL7C PIP4P1 SSNA1 EEF1D SLC25A39 GUK1
AC012314.1 AC012314.2 AC012314.3 AC012314.4 AC012314.5 AC012314.6 DNPH1 TSSC4 TRIR BAD NPM3 NELFE TRMT61A SDHAF1 SRM ISOC2 TXNL4A SENP3 NME2 NSMF EI24 TMSB10 PIN1 PTGES2 MRPL37
IMPDH1 NOL7 ENTR1 SAC3D1 CHCHD2 UQCRFS1 CLMB NLE1 DYNC2I2 AP2S1 SELENOH APH1A UBA52 COPRS RPS29 EEF1G RPL29 DEXI MRPL11 BAX MPDU1 MIF MRPL23 ECSIT IRAK1
MZT2A EIF3F JMJD8 RPL11 RNF126 POMGNT1 PTPA CENPBD2P AK2 C19orf33 TADA3 RPL30 FAU AC016700.6 DPH2 TMEM141 RPS7 DDX49 CHCHD10 BOP1 UBE2M TOMM7 CPA2 RPSA KRT8P12
RPL18 ATP5ME RP11-408P14.1 LSM7 ATAD3A HOXD3 ZMYND19 HSPBP1 RPS2 POLR2J BTBD6 MYBL2 COX5A PPDPF RPL39 NHP2 CLPTM1L MRPL41 TRAF7 BABAM1 APRT PUSL1 DDN DGCR6L PSMA7
EMD GTPBP6 RPS6KB2 MLST8 TOMM6 MAF1 AKR7A2 RPLP2 HDHD5 PAXX SNRPB PDAP1 E2F1 MRPS2 TUFM ZNF787 FASTK PRADC1 POLDIP2 LMAN2 TIMM13 TAF10 DDX56 RPS15 SDF2L1
VARS1 SHISA5 CENPB ZNF771 RPS5 SCAND1 STUB1 ECI1 EEF1B2 TNFRSF6B UQCRH TMEM250 RPL37A UQCC4 ZNF511 NADK PFDN6 ZBTB22 ALYREF PES1 ATG4D METTL26 KLHDC3 NELFB ARRB2
ERH BAK1 POLE4 ACTR1B RPL12 C1orf122 FAM174C ATP5F1D ELK1 MBD3 AURKAIP1 SNX17 RPL6 ZDHHC16 STX10 UBE2J2 FBXL6 SIGMAR1 MCRIP1 RPS12P2 SUPT4H1 DUT SLX9 THOP1 COX8A
BBLN TMEM183A LAGE3 C6orf47 ZNF428 FANCG MRPL4 DUS1L ZNF205 RUVBL2 FPGS MON1A CCDC137 DUS3L NT5C3B COPE RPL13 PPP1CA TMA7 RP11-673C5.1 RPS27 UBE2S S100A13 RPL10A GPSM3
PARD6A INO80E ZNF358 TMEM129 CCNO ACD MRTO4 MCAT CCNB1IP1 TSPO KCTD17 RPL22L1 EIF5A RPL8 RPS6KA4 TOMM40 TSEN54 SNRNP25 PIN4 SGTA B3GALT6 RPS9 NT5C RHEB RRP7A
